Gene list: MP_ABNORMAL_ROOF_PLATE_MORPHOLOGY
Species: Mus musculus
Database: MSigDB 2026.2.Mm, Mammalian Phenotype Ontology
Description: any structural anomaly of the single row of specialized glial cells that occupies the dorsal midline of the developing neural tube along the entire anterior-posterior axis; the roof plate serves as a critical embryonic signaling center for the organization of dorsal neuronal cell types, and acts as a barrier preventing axons and cells migrating across the dorsal midline
Exact source: MP:0000923

Members (9):
Arhgap35, Foxc1, Lmx1a, Luzp1, Msx1, Pdgfra, Pole4, Tmem67, Zic2
